Cell type: CD4+ T cell, Sciatic nerve
Species: Mus musculus
Database: CellMarker 2.0
Cell Ontology: CL:0000624
Papers: Pathogenic TNF-α drives peripheral nerve inflammation in an Aire-deficient model of autoimmunity. Proceedings of the National Academy of Sciences of the United States of America 2022 (PMID 35058362)
Tissue: Sciatic nerve
Condition: normal

Marker genes (3):
- Cd3g (CD3 antigen, gamma polypeptide): experiment (PMID 35058362)
- Cd3e (CD3 antigen, epsilon polypeptide): experiment (PMID 35058362)
- Cd4 (CD4 antigen): experiment (PMID 35058362)
